# BNC1 (basonuclin zinc finger protein 1)

Organism: Homo sapiens
Source: ChEA3 tissue library, upper GI
Content: genes co-expressed with the factor in samples of this tissue

Co-expressed genes (300):
COL17A1 SERPINB5 GJA3 AC005336.4 ITGA6 KRT9 KRT5 SCD FERMT1 IRX4 ULBP3 IRAK1 VAX2 RP11-989E6.13 YWHAZP2 CDH3 WNT7B PKM POTEF RP11-262H14.5 CAPN1 EGFR NEK2P4 RP11-146E13.5 HOXD11
HMX1 SSTR5 AL021546.6 KCNJ5-AS1 PLS3 RP11-61N20.3 SLC9A3P2 XRCC6P2 TEX19 KLK6 SLC7A5 ARTN HOXD13 PAX7 FASN EIF5A WNT3A YWHAG SACK1H MYBBP1A TSSK6 SNRPFP1 IQCJ-SCHIP1 HNRNPA3P12 GEMIN8P4
RANGAP1 SLC7A8 KLRG2 GPC1 PADI3 TBL1Y TLX1 PRPS1P2 KRT74 KLK9 SLC3A2 CCT6A FSCN1 AHCY FAM53A ANXA2P1 TIGD3 SRP9P1 AJUBA FOXM1 EIF4H MTSS2 EIF4G1 ANXA8 RP5-961K14.1
CDC25B YBX1P2 C1QL4 MTX1LP SLC7A1 RPS6KA4 ALG1L6P CCT5 G6PD CS RP11-244F12.1 UBQLN1 ALX4 ITGB4 POM121 CCDC71 OAS3 ATP1A1 SLC25A5P5 XRCC6P5 HNRNPA1P8 UCN2 UBQLN4P1 MYBL2 NUP188
HOXC13 POTEKP PDIA3 EMX1 TNS4 WNT10A AEN HOXC10 FIBCD1 MYOF EIF3B KRT8P18 YWHAZP4 YWHAZ NACC1 PRNP EN1 KLK14 TSSK5P RHOD ATP2A2 EIF4A1P7 SSU72L2 GARS1 LHX3
NSUN2 HDGF ACTBP1 RP11-630I5.1 TKT LMNB1 SAPCD2 SSU72L5 RP11-603B24.2 VAV2 RANP6 CCT5P2 RP11-1166P10.1 SUMF2 RP11-598P20.3 KRT8P48 GAPDHP58 YBX1 HOXD12 HK2P1 ABHD17AP4 TUBB2BP1 NUP210 RP11-447H19.1 GALNT14
LMNA XPOT EEF1A1P16 GOT2 CD109 GAPDHP38 ACTG1P11 ACTG1P2 PFN1 GJB3 PSPHP1 RP11-500M8.7 CSE1L NRG1 RCC2 ARHGAP23 PYGL POLD2P1 KRT8P13 DUSP5P1 ACTBP2 GAPDHP65 SCDP1 ELF4 TPD52L2
KRT17P3 KRT8P14 PSME2P2 ESPL1 ACTL8 XRCC6 RP11-343C2.11 CHCHD2P8 FOXN1 HNRNPA3P10 RP11-274B21.4 HNRNPA1P26 PLK1 KRT8P7 MCM7 ACTG1P15 HMGA1P1 PPIAP9 HOXC9 VOPP1 RP4-641G12.4 SPMAP2 LAMA5 UBE2SP1 PSAT1
SETP14 SOX15 MMP14 RANP1 CTD-2313D3.1 RPL7AP58 PXN RP11-651P23.4 HSPE1P3 NECAB2 PKDREJ HNRNPA1P28 CTD-2033A16.2 ANKRD52 HSPD1P5 ADORA2B RP11-5P18.10 HASPIN CHCHD2P2 JAG1 RPL4P1 ISG15 TVP23C-CDRT4 CAV1 INHA
RPSAP76 DEFB126 SNX5P1 UGT1A3 DDX21 ACTG1P19 RP11-815J4.7 ESPNL RP11-540B6.2 POLR2A CGB5 FGFBP1 CCDC187 HSPE1-MOB4 RP11-571M6.15 GAPDHP69 NKX2-8 FAM201B GAPDH IARS2 SLC1A5 SPANXC SENP3-EIF4A1 PKMP5 UNC13D
PLEC RPL7A ZNF572 UGT1A2P GAPDHP21 TP63 AC090945.1 AC018641.7 MSN AC006486.9 CGB8 MARS1 PKP1 SF3B3 KPNA2 EIF4A1P10 OR7C2 RP11-280O24.3 RP11-565P22.6 GART NOLC1 RFWD3 VDR CEP55 ARF3
CRYBB2 HSPD1 TBC1D2 B4GALT5 PAK6 HNRNPA1P59 RP11-390G14.1 ENTPD7 SHMT2 KCNH4 TPM3 CCT3 RP4-734P14.4 KHSRPP1 EIF4G2 TP53TG5 NECTIN1 SH2D2A CNOT1 OR2AG2 ANLN HNRNPKP1 ALDOA ADGRG1 DARS2
